microRNA set: SLC9A8
Species: Homo sapiens
Database: miEAA, miRTarBase mature

microRNAs (17):
hsa-miR-6787-3p, hsa-miR-4534, hsa-miR-6807-5p, hsa-miR-3662, hsa-miR-4999-5p, hsa-miR-6751-3p, hsa-miR-1199-5p, hsa-miR-3065-3p, hsa-miR-4293, hsa-miR-1537-5p, hsa-miR-596, hsa-miR-3134, hsa-miR-6830-5p, hsa-miR-8082, hsa-miR-192-3p, hsa-miR-4480, hsa-miR-4718
